Organism: Homo sapiens
Source: ChEA3 tissue library, cervix
Content: genes co-expressed with the factor in samples of this tissue

Co-expressed genes (300):
RP11-330C7.3, MED13L, PRSS48, RP11-162A12.3, RP11-188C12.2, RP11-393I2.2, RP11-274J7.3, RP1-145M24.1, RP11-411G7.2, RP5-916O11.3, RP11-124L9.2, EEF1B2P7, CTD-2083E4.5, SNX18P3, SPTLC3, RPL7P14, RP11-216N14.7, NANOGP5, SULT1C5P, RP4-814D15.1, CTD-2146O16.1, EDDM3CP, NBPF9, RP11-556O9.3, CAPS2,
RP11-247I13.6, STK33, QRSL1P3, SPDYE2, U51561.1, CYP4A22, ATP5PDP4, REDIC1, RP11-170N16.2, RP11-180P8.5, RP11-74D7.1, OR11A1, RP11-82O19.2, HNRNPMP1, OFD1P17, AC010240.2, HMGB1P23, RP11-453N18.1, RP11-718B12.5, MTCYBP3, ATP10B, DYRK1A, RP11-201O14.1, SCUBE3, RP11-144H23.2,
CCNT1, NPIPB4, CFAP69, CDKL5, RP11-322D14.1, DDX18P5, RP11-325E14.5, PATE4, CTB-2L9.1, CTD-2012J19.1, RP11-1174L13.2, RP13-225O21.5, APOL4, MED13, SPDYE16, AC007256.5, B4GALNT2, SHMT1P1, EPPIN, CCDC122, PLET1, RP11-328C8.2, RP11-553D4.2, ASH1L, LRRC4,
RP4-800M22.2, NBPF19, RP11-241F15.3, CTD-2017C7.3, SF3A3P1, AC002400.1, OR2W6P, RLIMP1, RNF113B, NOTCH2NLA, EIF4BP5, POTEB, AKR1B15, KIF25, SMG1P7, RP11-8L18.2, GADL1, RPL7P21, NRBF2P5, UNC80, RP11-1060J15.3, RP11-241F15.10, TIGD1, BNIP3P42, B3GAT1,
NLK, AC023271.1, RP11-457I16.4, LA16C-431H6.6, TNRC6B, CCDC144BP, RP4-800G7.3, RPL12P44, UBE2CP1, KANSL1, CAV3, AC004893.10, TCF20, CTC-463N11.1, POTEC, OR52T1P, RP5-966M1.4, PRDX3P2, RPL7P57, NUTM2D, DELEC1, FCF1P7, ZNF415P1, TEX9, COQ10BP2,
CSPG4P12, MFSD1P1, HNRNPRP1, EFCAB3, PTPN2P1, IGFL4, RPS3P2, RP11-359B20.1, HIGD1AP16, SH3GL1P1, CTD-2339M3.1, C22orf39, INTU, NPAP1, OR5BH1P, RP11-290L1.4, RP11-95I19.2, AC073333.1, AL023806.1, DNAJC19P6, ATP1B1P1, LRRC38, NME9, CCDC169, VPS26BP1,
ADAM32, PHC3, H2AZP4, ZNF236, RPL36AP48, NCBP3, BTF3L4P1, CBX3P5, RP11-174O3.3, POGZ, RP3-466I7.1, SUMO2P14, EPC1, MZT1P1, ZFPM2, TSHZ2, KRT8P4, AL354822.1, RP11-395P16.1, RP11-166O4.4, RPL12P20, KCTD9P5, MTRFR, ZC3H11D, SPDYE21,
NANOGP4, HUNK, RP11-325L12.5, OLA1P3, RP11-210K20.6, TSEN2, SPDYE8, FTH1P24, RPL26P9, RP11-101O6.2, ORC2, RP11-829H16.5, LPP, CENPP, NPM1P26, NUTM2E, ZNF471, RPL7P4, BRD7P4, RP11-214K3.5, WDR70, MROH5, RAD51AP1P1, SEPTIN7P1, TPM3P1,
RP11-325E5.4, FGF13, LDHAL6FP, ALMS1, RP11-629O1.3, RP11-603J24.7, RP11-603K19.1, RP11-572M11.2, NRIP2, ANKRD18A, RP11-834C11.7, CYB5R5, SH3GL1P2, SHC4, COX5BP2, HDAC1P2, SLC13A4, LDHAL6CP, CEP192, RP11-484L7.2, ANKRD36BP2, SSXP10, RP11-241J12.1, RPL7AP34, RPS2P41,
RP11-662B19.1, ECHDC2, HEMK2, INPP4A, FNTAP2, MS4A5, RP11-504G3.4, BMS1P1, AGO1, RP11-81B10.2, NUTM2G, VDAC1P11, KAT6A, PFN1P2, RP4-809F4.1, POTED, EFHC1, MTND1P3, CTD-2228K2.2, C1orf146, LHX4, CEP295NL, YPEL5P2, RP11-268I9.1, CTD-2024I7.1,
EMSY, ZNF767P, POLH, OPHN1, KATNAL2, PDE7A, RP11-624D20.1, ATXN7, RP3-406A7.5, RP11-95J11.1, MLLT10, BX072566.1, DDHD1, COL27A1, FAM228B, SPDYE3, RP11-19G24.1, EFCAB6, CECR7, AC007312.3, RAB5CP1, DPRXP3, RP4-758J24.4, COX7CP1, RP11-641C17.1,
RP11-203I2.2, RAC1P7, TRIM17, RP3-348I23.3, CYP46A1, NPIPB9, RGR, NUTM2F, AP000347.2, CLASP1, AADACL3, TPM3P9, RP11-775J23.2, FAM47E, ZYG11A, SEC14L5, RP11-271K11.5, MAPK6P3, MINDY4, CTC-830E23.1, RP11-57B24.2, TRAPPC3L, OR7E117P, DEFB122, H1-1

Transcription factor: ZNF124 (zinc finger protein 124)
